Disease: substance-related disorder
Species: Xenopus tropicalis
Database: Alliance of Genome Resources disease annotations
Description: A disease of mental health involving the abuse or dependence on a substance that is ingested in order to produce a high, alter one's senses, or otherwise affect functioning.
Identifier: DOID:303
Synonyms: organic mental disorders, substance induced; PSAB; substance-related disorders; substance use disorder; substance use disorders
Parent terms: is a disease of mental health; is a Chemically-Induced Disorders
Child terms with annotated genes: withdrawal disorder (92); substance abuse (363); substance-induced psychosis (88); Alcohol-Related Disorders (578); Narcotic-Related Disorders (116); Cocaine-Related Disorders (90); neonatal abstinence syndrome (14); substance dependence (280)
Further genes annotated only to more specific terms: 616
Evidence codes: IEA electronic annotation

Associated genes (105):
- LOC105946938 (interleukin-1 beta-like): marker via orthology, IEA based on Il1b (Rno)
- faslg (Fas ligand): implicated via orthology, IEA based on Faslg (Rno)
- pnoc (prepronociceptin): implicated via orthology, IEA based on Pnoc (Rno)
- crh (corticotropin releasing hormone): marker via orthology, IEA based on Crh (Rno)
- pla2g4a (phospholipase A2 group IVA): marker via orthology, IEA based on Pla2g4a (Rno)
- gabra2 (gamma-aminobutyric acid (GABA) A receptor, alpha 2): marker via orthology, IEA based on Gabra2 (Rno)
- hmgb1 (high mobility group box 1): marker via orthology, IEA based on Hmgb1 (Rno)
- drd4 (dopamine receptor D4): marker via orthology, IEA based on Drd4 (Rno) | implicated via orthology, IEA based on DRD4 (Hsa)
- gabra6 (gamma-aminobutyric acid (GABA) A receptor, alpha 6): marker via orthology, IEA based on Gabra6 (Rno)
- gabra1 (gamma-aminobutyric acid (GABA) A receptor, alpha 1): marker via orthology, IEA based on Gabra1 (Rno)
- cdh13 (cadherin 13): implicated via orthology, IEA based on Cdh13 (Rno)
- faah.2 (fatty acid amide hydrolase, gene 2): implicated via orthology, IEA based on FAAH (Hsa)
- csf1r (colony stimulating factor 1 receptor): marker via orthology, IEA based on Csf1r (Rno)
- pdyn (prodynorphin): marker via orthology, IEA based on Pdyn (Rno) | implicated via orthology, IEA based on PDYN (Hsa), Pdyn (Rno)
- abat (4-aminobutyrate aminotransferase): implicated via orthology, IEA based on Abat (Rno)
- gpx1 (glutathione peroxidase 1): marker via orthology, IEA based on Gpx1 (Rno)
- fos (FBJ murine osteosarcoma viral oncogene homolog): marker via orthology, IEA based on Fos (Rno)
- LOC100487777 (alcohol dehydrogenase 1): marker via orthology, IEA based on Adh1c (Rno)
- htr3b (5-hydroxytryptamine (serotonin) receptor 3B, ionotropic): implicated via orthology, IEA based on HTR3B (Hsa)
- rela (RELA proto-oncogene, NF-kB subunit): marker via orthology, IEA based on Rela (Rno)
- rest (RE1 silencing transcription factor): marker via orthology, IEA based on Rest (Rno)
- nr3c2 (nuclear receptor subfamily 3 group C member 2): implicated via orthology, IEA based on NR3C2 (Hsa)
- ngfr (nerve growth factor receptor): marker via orthology, IEA based on Ngfr (Rno)
- ntrk3 (neurotrophic receptor tyrosine kinase 3): marker via orthology, IEA based on Ntrk3 (Rno)
- gdnf (glial cell derived neurotrophic factor): implicated via orthology, IEA based on Gdnf (Rno)
- parp1 (poly(ADP-ribose) polymerase 1): marker via orthology, IEA based on Parp1 (Rno)
- galr1 (galanin receptor 1): implicated via orthology, IEA based on GALR1 (Hsa)
- cfl1 (cofilin 1 (non-muscle)): marker via orthology, IEA based on Cfl1 (Rno)
- pla2g6 (phospholipase A2 group VI): marker via orthology, IEA based on Pla2g6 (Rno)
- ntf3 (neurotrophin 3): marker via orthology, IEA based on Ntf3 (Rno)
- nfkbia (NFKB inhibitor alpha): marker via orthology, IEA based on Nfkbia (Rno)
- slc18a2 (solute carrier family 18 member A2): marker via orthology, IEA based on Slc18a2 (Rno)
- casp8 (caspase 8): marker via orthology, IEA based on Casp8 (Rno)
- myd88 (myeloid differentiation primary response 88): marker via orthology, IEA based on Myd88 (Rno)
- adh1a (alcohol dehydrogenase 1A (class I), alpha polypeptide): marker via orthology, IEA based on Adh1c (Rno)
- slc23a2 (solute carrier family 23 (ascorbic acid transporter), member 2): marker via orthology, IEA based on Slc23a2 (Rno)
- il6 (interleukin 6): marker via orthology, IEA based on Il6 (Rno)
- ntrk2 (neurotrophic receptor tyrosine kinase 2): marker via orthology, IEA based on Ntrk2 (Rno)
- lhx8 (LIM homeobox 8): marker via orthology, IEA based on Lhx8 (Rno)
- prmt6 (protein arginine methyltransferase 6): marker via orthology, IEA based on Prmt6 (Rno)
- aqp4 (aquaporin 4): marker via orthology, IEA based on Aqp4 (Rno)
- chat (choline O-acetyltransferase): marker via orthology, IEA based on Chat (Rno)
- tnf (tumor necrosis factor): marker via orthology, IEA based on Tnf (Rno)
- nps (neuropeptide S): implicated via orthology, IEA based on Nps (Rno)
- cybb (cytochrome b-245, beta polypeptide): marker via orthology, IEA based on Cybb (Rno)
- il18 (interleukin 18 gene 1): marker via orthology, IEA based on Il18 (Rno)
- ntrk1 (neurotrophic receptor tyrosine kinase 1): marker via orthology, IEA based on Ntrk1 (Rno)
- grk3 (G protein-coupled receptor kinase 3): marker via orthology, IEA based on GRK3 (Hsa)
- pten (phosphatase and tensin homolog): implicated via orthology, IEA based on Pten (Rno)
- slc6a4 (solute carrier family 6 (neurotransmitter transporter), member 4): implicated via orthology, IEA based on SLC6A4 (Hsa)
- chrna7 (cholinergic receptor, nicotinic alpha 7): marker via orthology, IEA based on Chrna7 (Rno)
- slc18a3 (solute carrier family 18 (vesicular acetylcholine transporter), member 3): marker via orthology, IEA based on Slc18a3 (Rno)
- jun (jun proto-oncogene): marker via orthology, IEA based on Jun (Rno)
- ca3 (carbonic anhydrase III): marker via orthology, IEA based on Ca3 (Rno)
- gsk3b (glycogen synthase kinase 3 beta): implicated via orthology, IEA based on Gsk3b (Rno)
- slc7a11 (solute carrier family 7 member 11): implicated via orthology, IEA based on Slc7a11 (Rno)
- gpx3 (glutathione peroxidase 3): marker via orthology, IEA based on Gpx3 (Rno)
- drd1 (dopamine receptor D1): marker via orthology, IEA based on Drd1 (Rno)
- egr1 (early growth response 1): marker via orthology, IEA based on Egr1 (Rno)
- adh7 (alcohol dehydrogenase 7 (class IV), mu or sigma polypeptide): marker via orthology, IEA based on Adh1c (Rno)
- grm5 (glutamate receptor, metabotropic 5): marker via orthology, IEA based on Grm5 (Rno)
- gabra3 (gamma-aminobutyric acid (GABA) A receptor, alpha 3): marker via orthology, IEA based on Gabra3 (Rno)
- mecp2 (methyl-CpG binding protein 2): implicated via orthology, IEA based on Mecp2 (Rno)
- casp3.2 (caspase 3, gene 2): marker via orthology, IEA based on Casp3 (Rno)
- ppa2 (pyrophosphatase (inorganic) 2): implicated via orthology, IEA based on PPA2 (Hsa)
- adh1b (alcohol dehydrogenase 1B (class I), beta polypeptide): marker via orthology, IEA based on Adh1c (Rno)
- grk5 (G protein-coupled receptor kinase 5): marker via orthology, IEA based on GRK5 (Hsa)
- snca (synuclein alpha): marker via orthology, IEA based on SNCA (Hsa)
- drd2 (dopamine receptor D2): implicated via orthology, IEA based on Drd2 (Rno)
- LOC100494223 (protein S100-B): marker via orthology, IEA based on S100b (Rno)
- avp (arginine vasopressin): implicated via orthology, IEA based on AVP (Hsa)
- il1b (interleukin 1 beta): marker via orthology, IEA based on Il1b (Rno)
- oprl1 (opiate receptor-like 1): marker via orthology, IEA based on Oprl1 (Rno) | implicated via orthology, IEA based on OPRL1 (Hsa)
- pomc (proopiomelanocortin): marker via orthology, IEA based on Pomc (Rno); IEA based on POMC (Hsa), Pomc (Rno)
- LOC100488099 (NADP-dependent alcohol dehydrogenase): marker via orthology, IEA based on Adh1c (Rno)
- aldh2 (aldehyde dehydrogenase 2 family member): implicated via orthology, IEA based on ALDH2 (Hsa)
- ache (acetylcholinesterase (Cartwright blood group)): marker via orthology, IEA based on Ache (Rno)
- fn1 (fibronectin 1): marker via orthology, IEA based on Fn1 (Rno)
- LOC100487834 (aquaporin-4): marker via orthology, IEA based on Aqp4 (Rno)
- adh6 (alcohol dehydrogenase 6 (class V)): marker via orthology, IEA based on Adh1c (Rno)
- oprk1 (opioid receptor kappa 1): implicated via orthology, IEA based on Oprk1 (Rno)
- npsr1 (neuropeptide S receptor 1): marker via orthology, IEA based on Npsr1 (Rno)
- LOC100486839 (alcohol dehydrogenase 1): marker via orthology, IEA based on Adh1c (Rno)
- gpx4 (glutathione peroxidase 4): marker via orthology, IEA based on Gpx4 (Rno)
- adh4 (alcohol dehydrogenase 4 (class II), pi polypeptide): marker via orthology, IEA based on Adh4 (Rno)
- grm2 (glutamate receptor, metabotropic 2): implicated via orthology, IEA based on Grm2 (Rno)
- hdac1 (histone deacetylase 1): marker via orthology, IEA based on Hdac1 (Rno)
- LOC100496716 (interleukin-18): marker via orthology, IEA based on Il18 (Rno)
- ngf (nerve growth factor): marker via orthology, IEA based on NGF (Hsa), Ngf (Rno)
- crh.2 (corticotropin releasing hormone gene 2): marker via orthology, IEA based on Crh (Rno)
- crhr1.2 (corticotropin releasing hormone receptor 1, gene 2): marker via orthology, IEA based on Crhr1 (Rno)
- bdnf (brain-derived neurotrophic factor): implicated via orthology, IEA based on Bdnf (Rno) | marker via orthology, IEA based on Bdnf (Rno)
- casp10 (caspase 10): marker via orthology, IEA based on Casp8 (Rno)
- per2 (period circadian regulator 2): marker via orthology, IEA based on PER2 (Hsa)
- kcnma1 (potassium calcium-activated channel subfamily M alpha 1): implicated via orthology, IEA based on slo (Dme)
- htr2c (5-hydroxytryptamine (serotonin) receptor 2C, G protein-coupled): implicated via orthology, IEA based on Htr2c (Rno)
- sirt1 (sirtuin 1): marker via orthology, IEA based on Sirt1 (Rno)
- tph2 (tryptophan hydroxylase 2): implicated via orthology, IEA based on TPH2 (Hsa)
- sncg (synuclein gamma): implicated via orthology, IEA based on Sncg (Rno)
- nr3c1 (nuclear receptor subfamily 3 group C member 1): implicated via orthology, IEA based on NR3C1 (Hsa); IEA based on Nr3c1 (Rno)
- adh1c (alcohol dehydrogenase 1C (class I), gamma polypeptide): marker via orthology, IEA based on Adh1c (Rno)
- ehmt2 (euchromatic histone-lysine N-methyltransferase 2): marker via orthology, IEA based on Ehmt2 (Rno)
- slc2a1 (solute carrier family 2 (facilitated glucose transporter), member 1): implicated via orthology, IEA based on Slc2a1 (Rno)
- crhbp (corticotropin releasing hormone binding protein): implicated via orthology, IEA based on CRHBP (Hsa)
- ntsr2 (neurotensin receptor 2): marker via orthology, IEA based on Ntsr2 (Rno)
